Set: PMC6653061-Table 1.XLSX-up 1203-geneID
Species: Homo sapiens
Database: Enrichr library Rummagene signatures
Study: PMC6653061
Set type: gene sets mined from supplementary tables of open-access papers
Resource: https://rummagene.com/

Labelled up (1076):
ULK1, SMG9, CDC14B, RAB5A, PLEKHA1, SPSB1, STX5, ALS2, RBPMS, GON4L, HOXA11, SLC37A3, SNIP1, FAM135A, BRD10, PAF1, BTBD19, OSBPL3, PITPNB, ERF, FST, NEU1, FKBP4, RCOR3, DTX2,
SPRED2, DEDD2, CCDC71L, TRPM2, HSP90AB3P, TENT2, MINPP1, TRAF2, GAREM1, MEPCE, NAXD, HERPUD1, ZNF561, DENND4A, CDC42EP1, ATG14, SLC30A7, FAF2, SPHK2, SOX6, KAT7, PTBP2, SRFBP1, IQCC, RNFT1,
FRMD6, ULBP1, P4HA1, CFAP20, CEP72, PPP1R15A, HELB, STPG1, NSRP1, EN2, RC3H1, CSRP2, FAM167A, JUNB, RIPK2, ODR4, PALMD, IWS1, WAC, PCID2, STIP1, BEGAIN, C1GALT1, RASSF9, MAOA,
FBXO38, SEPSECS, YIPF6, GPATCH3, PRMT9, ZNF317, DDAH1, ZNF703, ELL2, YJU2B, INAFM1, VAPB, CDK13, MDC1, SGPP1, ANAPC13, KLHL15, NCAPH2, TAF1A, CGAS, CHAC1, COQ10B, HOXC13, RAET1G, MPZL3,
C2CD3, PELI2, ZNF316, PTGS2, PPME1, ZNF558, MICA, CDC25A, CACYBP, CARS1, ALOXE3, MAPRE3, CLASRP, PNPLA8, CREB5, NOL8, CNOT3, STC2, HSPA4L, AOC3, SMAP1, GPANK1, TOX4, SFMBT1, KDSR,
OSBPL11, WDR73, AUNIP, ST13, NFKBIL1, CHMP2B, BAG2, RSF1, MUL1, PAFAH1B1, HSPBAP1, PDE8A, RARA, CHORDC1, BIRC2, TRIM39, DUSP10, RNF6, ZC3H11B, RNF10, DCLK1, PIM3, BSDC1, SDE2, FOXL2,
TOM1, ACSL3, DNAJB6, DNAJC7, ARID5A, QRSL1, CBX4, USP3, GABARAPL3, SNAI2, ETS2, NADK, DHX32, PPP1R13L, UFM1, LCA5, PRKAA2, RPRD1B, MNDA, EPHA2, RAB21, RELA, CDKAL1, KIAA0513, RNF223,
SNX33, KCTD7, RFXAP, PLEKHM2, XBP1, PPP2R2A, FXR1, YY1AP1, ZNF566, RCAN1, ZNF777, ZNF623, MOCS2, PCGF6, PPID, RBM39, TSC22D1, MOCS3, WEE1, CEP95, GRHL1, RRAGC, RAB28, OSBPL2, AEN,
GPHRA, PAWR, RIT1, PRKD1, ARHGEF4, IRS1, KDM6A, ZNF410, E2F2, YTHDF2, DVL2, ABHD2, RHBDD3, BCL3, CNOT6L, UBC, PAX8, HSPB8, DXO, TP53BP2, TUBE1, DTNBP1, GTF2F1, OSBP, PPP1R18,
GTF2IRD2B, FBXL20, PAPPA, PCBP1, GTF2IRD1, CITED4, ZNF324, ZNF418, TSC22D2, AMPD3, EAF1, DPF2, ZBTB6, LETM2, MGME1, DCUN1D3, ZCCHC8, CASP7, COX19, TFAM, MICB, STX3, GADD45B, TFAP2A, DDX59,
PKMYT1, VEGFA, RNF19B, PABIR3, ANKMY2, TLK2, TGIF1, JOSD1, RIOK3, ARHGAP6, TOB1, BRAP, R3HCC1L, ZFAND3, PRKRIP1, KAT5, EXO1, PPP1R2B, CHM, COL26A1, SH2D5, OSGIN2, ZNF800, CSPG4, ZEB2,
AMBRA1, NUFIP1, CMTR2, PARP6, SCAF4, PPP1R10, HINT3, HIBCH, CENATAC, RERE, ZNF446, FOSL1, RNMT, TENT5B, SKIL, SMNDC1, MSL2, WSB1, GPHRB, RBMS3, MEF2D, ZMYM5, VPS37B, HIKESHI, FBRS,
SMURF1, RRN3, PTP4A1, RAD23A, CWC22, NET1, RUMY1, PPM1D, SNX13, FBXO48, ETV3, NUP153, MKLN1, RNF227, UBAP1, NEMP1, NUP42, RRN3P2, KIF21A, AKAP12, SPIRE1, KLF7, ILRUN, GINS3, IGF2BP1,
LZTFL1, ZNF23, TNRC6A, PPTC7, NEK1, LIF, MARK1, PMEPA1, VEGFC, PHLDA2, SERPINE1, EIF5, GPATCH2, PPIL4, ZNF654, PFKFB3, KLHL30, TIAM2, TNFRSF10A, IL6, ANKRD13C, COXFA4L2, EIF1, MIS12, AKIRIN2,
PTPDC1, RUNX1, ZSWIM3, TNFRSF10C, KLHL21, KIF17, FOXC2, ARHGAP25, WASL, HKDC1, CLK3, NFKBIB, EWSR1, NAPB, MDM4, CPEB3, MFHAS1, GTF2H1, DUSP4, ZNF408, TNFRSF10D, ANKRD37, PARD6B, TEX10, VCPIP1,
PRPF38A, FAHD1, SLC25A16, EFNA5, FMNL1, DNAJB14, TICAM1, GCNT3, DCPH1, HGS, ZC3H11A, HSPA14, RAB9A, C2CD4C, PELO, MAPK6, ZNF282, COG3, PRKCA, SHC2, OSMR, NFIL3, GDI1, ATXN2L, PWWP2B,
LIMCH1, ATP6V1C1, GMNN, ZNF839, KCNJ18, AZIN1, SNX9, FOXP1, TTC32, ZSWIM9, NSD3, BCAR1, SLC49A4, ITPRID2, ARL8B, IRF2BP2, RNF217, KBTBD2, NUDC, SLC20A1, TNFRSF10B, BRF2, STX11, PRR5L, NNMT,
RYBP, CDC45, LRRC37A, TTC33, KLF3, H2BC18, DNAJB9, GCC1, PYHIN1, ZKSCAN5, NAT9, BLM, METTL25B, SLC39A1, SRRM1, AQP1, SAMTOR, TAB2, CHKA, CASP9, UVRAG, PLK3, OSER1, PYROXD1, MTO1,
AVPI1, JMY, FBXO32, PPP3CC, ATPSCKMT, SLC46A3, ATXN7L1, SIAH1, IQGAP3, RICTOR, CREM, ZNF746, ZNF367, VPS11, ATG13, GET4, ZNF212, CHIC2, BOD1L2, TTLL1, ZNF436, SMAD2, PLEKHM3, H2AC8, WDR62,
STAM, ADAMTS5, RRP7BP, SERPINH1, SIAH2, YOD1, ZRSR2P1, SOCS6, STX18, CTH, CTNNAL1, SUV39H2, TPRA1, WDR24, PIP5K1A, YARS1, ZNF324B, SAMD11, FAM174A, ZRANB1, OBI1, FERMT2, SPRY2, JMJD1C, DLX2,
CSF1, SYNE1, DDX39A, CSNK1G3, ZEB1, ZFP91, CFDP1, TOPORS, FBXO30, ZNF180, ULBP3, POLR2M, CSPP1, RFC2, MEX3B, TBC1D2, NRIP1, GOLPH3, BRAF, PHLDB3, PLEKHF2, ERBIN, WAPL, PHF1, RAET1L,
PRKAG2, LIG4, MARK3, SYT7, LURAP1L, GTF2IRD2, TRMO, MMRN2, NOSTRIN, ATP6V1F, TMUB2, CCDC9, MKNK2, YTHDF1, IPMK, INTS6, COL1A1, BOD1L1, SLC9A3, USP25, RSPO3, IER5L, RBM7, CEACAM19, H2AC4,
ZNF384, SLC33A1, ACBD3, PTPRH, FAM110A, APBA3, MBD1, PLPP3, STAMBP, POLL, EPS15L1, RAB23, BICD1, SIK1, TRA2B, UCK1, ABHD11, ST13P5, CSGALNACT2, OFD1, FAM13B, PFKFB2, ZFP30, ATAD1, ANKRD28,
KDM3A, HSCB, OVGP1, UBE2J2, DCAF10, ZBTB4, WASHC2C, TRAPPC2, PDE12, SLC35F6, BLZF1, HSF2, AZI2, WDR33, TEX19, OTUD5, GKAP1, ETS1, CCDC137, TADA2B, AMMECR1L, ABHD3, HEXB, THAP1, GATA6,
PASD1, CITED2, MAFG, DDIT4, USP1, WBP2, ARHGEF28, PRDM4, TRIM26, PNRC1, ATP6V1H, PTEN, HOXC11, PIM1, ARID3A, OTUD3, ST13P4, STX4, WHRN, HEY2, LINS1, FRS2, HAPSTR1, SDAD1, MAP7,
NAALAD2, MAP1LC3B2, PPP1R2P1, RAD9A, TPD52L2, LRRFIP2, CEBPG, GNA13, PANK2, FHIP2A, RBM15, EMP1, CCNB1IP1, SPHK1, CEP57, SMPDL3A, RANBP2, PGM2L1, RMND1, PRKCE, IL15RA, OSBPL10, ATP2B1, SLC9D1, BAIAP2L1,
E2F3, TBC1D23, CDC42EP4, DCP2, TRIM11, B4GALT2, CRCP, AXL, DRC4, CBLL2, TP53BP1, STOML1, NAV2, PDS5B, LRRC37B, METRNL, RLIM, NT5DC3, GPRC5A, GMEB2, ARAP2, BLTP3A, KLF2, TNS4, CTIF,
MCL1, STRN3, ZNF473, YAF2, NUDT4, RUSC2, FNBP1, NKAPD1, TPPP, MSX2, BCL2L13, PRDM2, EMSY, DNAL1, FOXO1, NUP50, CDKN1B, EZH2, NEDD4L, FAM199X, PPP3R1, INTS7, NGRN, NIPAL3, RP2,
DDIT3, MAML3, WASHC2A, MAP2K3, DUSP8, WHR1, KDM7A, RBM48, IRAK2, FAM24B, CYTH1, NPEPPS, UBE2B, WDR76, STX16, RO60, JAG1, GABARAPL1, SLC26A11, PLK2, RHOB, MAGI3, HAUS3, AGO3, ACOT9,
IL20RB, STK17B, RNF144B, ANKRD42, GRPEL2, RNF185, ZRSR2, AFTPH, DCTN4, TXNRD2, VPS26C, INPP5B, SINHCAF, PSEN1, CABLES1, MED30, MMS22L, LAMTOR3, DHX34, ARRDC2, RAD18, PPP1R2, MIER1, FOXO3, PRKD2,
RTCA, PLAA, PRKAB1, HLX, ZSCAN26, TCEANC, SLC19A2, LTO1, CDC73, ATAD2B, ZBTB2, RNF121, AP5Z1, SOCS3, TNFRSF12A, RGS2, GPCPD1, NEDD9, BCL7B, MEX3C, RANGAP1, TCIM, LMBRD1, RCHY1, NSMCE3,
BRPF1, DUSP1, ZIC2, TANC1, ETNK1, ID3, CCDC174, KCNK1, IQCN, NR4A2, FAM53C, TGFBR1, SMAD7, ADAMTS1, RASGEF1B, KLF4, ALKBH1, ULBP2, ZFYVE9, ABI1, ZNF557, KATNA1, RELL2, USP53, ZNF524,
EXOSC9, CDC6, KCNJ12, BHLHE40, NKD2, ARF6, SERTAD1, KRT10, ZNF319, DTL, NAF1, IRF2BP1, PTK2, PXDC1, HNRNPA0, ZNF764, RNF39, PPP1R13B, TOM1L1, FOXL1, PISD, TRIM33, POC5, LRRC37A3, ORC6,
CAVIN4, LYSET, BMI1, ZNF562, RBM24, BTBD9, PYGO1, LUC7L, PEA15, KLHL24, NR1H2, SHOC2, IRF2BPL, ADAM17, RASSF1, FAM167B, BCL10, SBNO2, TNKS2, RSRC2, CBLL1, AKAP13, RNF216, GPBP1, LONRF3,
FBXO45, ZFC3H1, ACKR3, SGO1, RAB22A, HBP1, CCSER2, SIRT6, KRT80, HSP90AB1, GRAMD1B, CHD2, LAMC2, RUMY4, CEP85L, VCPKMT, EXT1, TBC1D12, LRRC37A2, NSMCE2, PRKAB2, ADORA2A, COMMD3-BMI1, ING2, ARIH1,
VEZT, RUMY3, MATCAP2, SLCO4A1, NOP53, PLOD3, DCLRE1A, GATAD2B, RAD51AP1, SLC12A7, UBE2D3, BTRC, CNOT2, CLCN7, THAP2, ITPKC, ZNF205, IER2, RIOK2, SLK, TBC1D15, SFR1, SARAF, NUAK1, PPP1R37,
CDV3, CAMTA2, DENND5B, GSK3B, RASSF8, ADM2, SPAG9, RRP7A, SMIM13, ATXN1, FAM24A, ZNF266, RSPH3, MISP, GZF1, ZNF274, EIF4A2, HMBOX1, EEPD1, RNF168, HIPK1, ING1, MTMR6, ZNF821, ZNF579,
ATP6V0D1, NTMT1, ERRFI1, BCL6, RUMY2, SNX5, AHR, FLCN, DAPK3, ATOSA, FOXQ1, EVA1C, TOP3A, HES1, DDX50, CHD1, SACK1G, CBARP, EVA1A, STOX1, H2BC5, FBXO11, KRT33A, VEZF1, CDC14C,
FNBP1L, RETREG1, ZNF689, CDK17, MAP3K8, GBA1, GIGYF1, DOHH, USP38, SOWAHC, PVR, MED15, PTGES3, CDKN1A, CLCF1, RHOQ, ARL4A, PLEKHB2, UBXN11, UBL3, ZFAND5, U2AF1L4, BLOC1S3, JUND, RBMS2,
RSRP1, ATF3, SPATA2L, BOD1, DYRK3, PNMA1, WDR47, SLBP, LMAN2L, NFKBIZ, ZNF878, EFNA1, LONRF1, WDR26, SNX25, ITPRIP, DNAJA1, KMT5A, CDC42BPA, PICALM, TRA2A, GJC1, JHY, HOXB9, IFRD1,
LIN37, MROH1, ZNF787, YWHAG, NOAZFP, MSANTD4, STK38L, MTCH1, GADD45A, CDCA5, RAET1E, FAM227A, MASTL, FOXJ2, TBC1D22B, BANP, MAP1LC3B, ARMCX3, UHRF2, LRCH1, ELL, RND3, ZNF267, CYLD, TRMT112,
VGF, MOSMO, MBD6, KLF11, TFE3, CREBRF, EPAS1, EIF2AK3, ZNF451, ZNF3, TM2D3, RBAK, SLC30A1, HROB, HSPA13, SIX4, HAUS2, SYBU, ABTB2, MAFK, AOPEP, SPTY2D1, RNF169, SPECC1, TMEM11,
METTL16, ARHGAP10, TYW5, ZNF189, RASSF3, KIAA0753, SH3RF2, POLR3C, TNFSF13, PDLIM5, ZUP1, FAM193B, SNRPA, TRAF3IP2, SRSF3, GALNT13, SOCS2, RBM10, PROSER2, RESF1, ADPRM, ABLIM2, BCAR3, PMAIP1, RHOF,
HMOX1
